Organism: Mus musculus
Source: MSigDB 2026.2.Mm, Mammalian Phenotype Ontology

Members (11):
Ap3b1, Arhgap33, Braf, Cul3, Foxg1, Hivep2, Pirb, Ppt1, Rem2, Tenm2, Tuba1a

Gene set: MP_ABNORMAL_VISUAL_CORTEX_MORPHOLOGY
any structural anomaly of the area of the occipital cortex concerned with vision
Exact source: MP:0000805
